T Cell, kidney
Homo sapiens, Human Reference Atlas ASCT+B tables

Located in: Interstitium
Organ: kidney
References: PMID:31249312, PMCID:PMC6597610; https://doi.org/10.1038/s41467-019-10861-2; https://doi.org/10.1038/s41586-020-2941-1; https://doi.org/10.1172/jci.insight.133267; https://doi.org/10.1126/science.aat5031

Gene markers (5):
- CD247 (CD247 molecule)
- CD3D (CD3 delta subunit of T-cell receptor complex)
- CD3G (CD3 gamma subunit of T-cell receptor complex)
- CD40LG (CD40 ligand)
- CD96 (CD96 molecule)

Protein markers (3):
CD3, CD4, CD8A
